Set: Leukemia, Myelomonocytic, Chronic
Species: Homo sapiens
Database: Enrichr library DisGeNET
Set type: genes associated with a disease
Resource: https://www.disgenet.org

Genes (107):
ABL1 ACHE ARHGAP26 ASXL1 BAP1 BCHE BCL11A BCOR BCORL1 BCR BIRC5 BLVRB BRAF CBL CD274 CD34 CD6 CD68 CDKN2B CEP43 CNTNAP1 CREBBP CSF1 CSF1R CSF2
CSF3R CTLA4 DLL1 DNMT3A EGR2 EIF4E EPHB2 EPO ETNK1 ETV6 EZH2 FANCB FGFR1 FIP1L1 FLT3 FUT4 GATA2 GFM1 GP1BA GRB2 HIP1 HRAS HTT IGF2 IL10
IL18 IL32 IL3RA IL4 JAK2 KDM6A KIT KITLG KMT2A KRAS LINC01152 LOC102724594 MAP2K7 MAPK1 MEFV MIR142 MIR223 MIR424 MTTP MYB MYH10 NELL2 NF1 NPM1 NRAS
NRP2 OPN1LW PAFAH1B1 PAG1 PCBP4 PDCD1LG2 PDGFRA PDGFRB PPBP PRSS27 PSMB6 PTPN11 RABEP1 RARS1 RET ROS1 RUNX1 SCT SETBP1 SETD2 SF3B1 SRSF2 TET2 TET3 THPO
THY1 TP53 TRIM33 U2AF1 XYLT2 YWHAE YY1
